Organism: Rattus norvegicus
Source: Rat Genome Database disease ontology annotations
Evidence codes: ISO sequence orthology; ISS sequence or structural similarity

Genes annotated directly (1):
- Notch3 (notch receptor 3): ISO from OMIM; ISO from ClinVar PMID:10802804; ISS from MouseDO

Disease: autosomal dominant cerebral arteriopathy with subcortical infarcts and leukoencephalopathy 1
A CADASIL characterized by migraine, strokes, and white matter lesions that has material basis in heterozygous mutation in the NOTCH3 gene on chromosome 19p13.
Identifier: DOID:0111035
Synonyms: autosomal dominant cerebral arteriopathy with subcortical infarcts and leukoencephalopathy type 1; CADASIL 1; CADASIL1; cerebral arteriopathy with subcortical infarcts and leukoencephalopathy 1; hereditary dementia, multi-infarct type
Parent terms: is a autosomal dominant disease; is a CADASIL
